Gene set: K63-linked deubiquitinase activity
Species: Homo sapiens
Database: Harmonizome dataset GO Molecular Function Annotations 2023
Description: Hydrolysis of Lys63-Linked ubiquitin unit(s) from a ubiquitinated protein. (Gene Ontology, GO_0061578)
Link: http://amigo.geneontology.org/amigo/term/GO:0061578
Set type: molecular function
Association: gene-molecular function associations from curated gene annotations
Measurement: association by literature curation

Genes (14):
ATXN3, CYLD, DEPDC1B, DESI1, OTUD4, OTUD5, PSMD14, STAMBP, STAMBPL1, TNFAIP3, USP14, USP27X, USP9X, YOD1
